DDX31
Homo sapiens, miEAA, NPInter mature

microRNAs (40):
- hsa-miR-4500
- hsa-miR-147b-3p
- hsa-miR-4429
- hsa-miR-5195-3p
- hsa-miR-381-3p
- hsa-miR-424-5p
- hsa-miR-16-1-3p
- hsa-miR-133b
- hsa-miR-145-3p
- hsa-miR-204-3p
- hsa-miR-320d
- hsa-miR-3139
- hsa-miR-503-3p
- hsa-miR-127-5p
- hsa-miR-15b-5p
- hsa-miR-520f-3p
- hsa-miR-320b
- hsa-miR-377-3p
- hsa-miR-493-5p
- hsa-miR-202-3p
- hsa-miR-4458
- hsa-miR-3529-5p
- hsa-miR-195-3p
- hsa-miR-877-3p
- hsa-miR-4262
- hsa-miR-346
- hsa-miR-320c
- hsa-miR-6866-3p
- hsa-miR-103a-2-5p
- hsa-miR-28-3p
- hsa-miR-335-3p
- hsa-miR-497-3p
- hsa-miR-129-5p
- hsa-miR-543
- hsa-miR-181b-3p
- hsa-miR-539-3p
- hsa-miR-708-3p
- hsa-miR-196b-3p
- hsa-miR-485-3p
- hsa-miR-379-3p
